Organism: Homo sapiens
Source: miEAA, NPInter mature

microRNAs (2):
- hsa-miR-429
- hsa-miR-200c-3p

microRNA set: NONHSAG034595
